transient myeloproliferative syndrome
Homo sapiens, Alliance of Genome Resources disease annotations

A myeloproliferative neoplasm characterized by leukocytosis in newborns with Down syndrome.

Identifier: DOID:0060888
Synonyms: MST; TAM; transient abnormal myelopoiesis; transient leukemia; transient leukemia of Down syndrome; transient myeloproliferative disease
Parent terms: is a Down syndrome; is a myeloproliferative neoplasm; is a Leukemoid Reaction
Evidence codes: IAGP association of genotype and phenotype

Associated genes (1):
- GATA1 (GATA binding protein 1): implicated, IAGP PMID:14636651; IAGP
